Polymorphous low-grade adenocarcinoma
Homo sapiens, Enrichr library Rare Diseases AutoRIF ARCHS4 Predictions

Set type: genes associated with a disease
Resource: https://amp.pharm.mssm.edu/geneshot/

Genes (200):
ABCC1, ABL1, ACIN1, ACTN1, ACTN4, ACTR2, ADCY3, AKT1, ANAPC2, ANKRD52, ANO6, ANXA11, APH1A, ARHGEF11, ARHGEF2, ATXN2L, BCL3, BLTP2, CALR, CANT1, CAPN1, CAPNS1, CARM1, CCAR2, CENPB,
CHMP4B, CHPF2, CIC, CLCN7, CLUH, CMTR1, CNOT1, CNOT12, CNOT3, CPSF7, CTDSP1, CTDSP2, DCAF15, DIAPH1, DLST, DNM2, EHBP1L1, EIF3B, EIF4G1, ELF4, EML3, ERF, ESYT2, FAM120A, FBRS,
FLII, FLNA, FOSL2, FURIN, GAK, GANAB, GATAD2A, GCN1, GNAI2, GNB2, HCFC1, HDAC7, HDGF, HDLBP, HNRNPL, HNRNPUL1, HTT, HUWE1, INCENP, INF2, INPPL1, INTS1, ISY1-RAB43, KDM2A, KDM5C,
KHNYN, KHSRP, KLF13, KLF16, KMT2B, LAMP1, LASP1, LMNA, LMNB2, LRP10, LRRC59, MAN2B1, MAPKAPK2, MED15, MEPCE, MGAT1, MGAT4B, MINK1, MMP14, MOGS, MSN, MTA2, MVP, MYH9, MYO1C,
MYO1D, MYO9B, NACC1, NBL1, NCOR2, NDST1, NFKB2, NIBAN2, NOP9, NPLOC4, NUCB1, OGFR, PACSIN2, PARP4, PBX2, PCNX3, PHRF1, PIEZO1, PLCB3, PLEKHM2, PLXNB2, PNPLA6, POLR2A, POM121, PPARD,
PPP6R1, PRKCSH, PRPF19, PRPF8, PRRC2A, PTBP1, PTPN23, RAB35, RAB5C, RAPGEF1, RAVER1, REXO1, RPS6KA4, RRBP1, SART1, SBNO2, SCAF1, SDF4, SEC16A, SEC61A1, SELENON, SEPTIN9, SF1, SH3BP1, SLC38A10,
SLC39A7, SLC4A2, SLC9A1, SMG5, SNX33, SP1, SRCAP, SRRM2, STAT6, STK24, STRN4, SUPT6H, SYMPK, SZRD1, TAF15, TAOK2, TATDN2, TBC1D2B, TFE3, TGOLN2, TICAM1, TLN1, TM9SF3, TMBIM1, TMEM127,
TMEM259, TNIP1, TPM4, TRAF7, TRAPPC10, TRIM25, TRIM28, TRIP12, TRRAP, U2AF2, UBE2Z, UBP1, UBR4, UBTF, UPF1, VASP, VDR, WDR1, WDR81, XAB2, ZC3H12A, ZC3H7B, ZDHHC5, ZFP91, ZNF865
